Organism: Homo sapiens
Source: Harmonizome dataset GO Molecular Function Annotations
Set type: molecular function
Association: gene-molecular function associations from curated gene annotations
Measurement: association by literature curation

Genes (9):
- CTNNA3 (catenin alpha 3)
- DSC2 (desmocollin 2)
- DSG2 (desmoglein 2)
- DSP (desmoplakin)
- GLDN (gliomedin)
- JUP (junction plakoglobin)
- NFASC (neurofascin)
- NRCAM (neuronal cell adhesion molecule)
- PKP2 (plakophilin 2)

Set: protein binding involved in heterotypic cell-cell adhesion
Interacting selectively and non-covalently with any protein or protein complex contributing to the adhesion of two different types of cells. (Gene Ontology, GO_0086080)
Link: http://amigo.geneontology.org/amigo/term/GO:0086080
